Relations of Homo sapiens TAS2R14 in curated interaction databases, through Pathway Commons

TAS2R14 interacts with ACP5 (BioGRID) [PMID 33961781]; APEX1 (BioGRID) [PMID 28986522]; ATP5F1B (BioGRID) [PMID 33961781]; ATP5MG (BioGRID) [PMID 33961781]; ATP5PO (BioGRID) [PMID 33961781].